microRNA set: Nf1
Species: Mus musculus
Database: miEAA, NPInter mature

microRNAs (9):
- mmu-miR-128-3p
- mmu-miR-27a-3p
- mmu-miR-27b-3p
- mmu-miR-29a-3p
- mmu-miR-33-3p
- mmu-miR-361-5p
- mmu-miR-450b-3p
- mmu-miR-6539
- mmu-miR-691
